AURKC (aurora kinase C)
Homo sapiens, KEA3, GTEx.coexp library

Content: genes co-expressed with the kinase across GTEx samples

Co-expressed genes (300):
PABPC3, C1orf56, HDGFL1, TMPRSS12, SPACA7, RPGRIP1, IQCF3, CFAP97D1, CFAP53, ATP8B5P, CCDC62, ROPN1B, C16orf90, SPATA22, DUSP15, SPACA4, TTLL13, BOD1L2, LRRC36, SPATA16, SPMAP2, SPA17, LYZL4, C1orf94, CATSPERZ,
DNAJB3P, MYADML, IZUMO4, C9orf43, ODF2, MARCHF10, DRC7, MARCHF11, CAPN11, CT75, MEIOC, MORC2-AS1, UBL4B, CPA5, CATSPERD, CCDC42, BIRC8, RBMXL2, TTC21A, CFAP210, PPP3R2, CCDC157, LRRC27, REC114, ACR,
TBC1D21, SPINK2, UBE2L5, RPL39L, SPATA19, TULP2, LINC00567, MROH2B, CSMD2-AS1, LRWD1, CMTM2, TERB2, RIBC2, EXD1, LINC01815, GARIN1B, GAPDHS, EID3, TEX30, KIF9, TMEM225B, CIMIP4, FAM217A, MAEL, POU5F2,
AGBL5, CCDC87, SYNGR4, RGSL1, DYDC1, LINC02901, LINC00661, ACRBP, BOLL, SPATA33, CATSPERT, EFCAB6, KLHL10, TKTL2, ADAM2, LINC01304, SSMEM1, TEKT3, TBATA, LRRIQ3, FTMT, CCDC136, TTC29, PCYT2, PAPOLB,
SLC9B1, SPACA1, FOXN4, DDI1, TMEM239, USP29, STKLD1, ELP5, ODAD4, ADAM30, C11orf65, LYZL2, CCDC182, LINC01191, HORMAD2, DEUP1, CCDC27, SRRM2-AS1, C16orf96, GRK4, PROCA1, WDR62, FAM221B, C20orf141, PPM1G,
CNBD2, ERICH2, SPATA17, RFPL3S, HSF2BP, TMEM210, TMCO2, MRGBP, ACRV1, PDHA2, LYZL1, LCA5L, GJA8, CT62, SUN5, WDR87, DRC5, SPATA46, EFCAB5, ACTL7B, DYNLRB2, PIH1D2, PHACTR2-AS1, CCDC38, TPD52L3,
SPATS1, LINC02583, ADAD1, SUN3, FAM225B, ADAM32, KRABD1, PCSK4, CIMIP2A, AXDND1, CCDC110, SPDYA, SPATA31C2, MIR663AHG, PHKG2, CCDC158, CHCT1, COX6B2, ZNF541, TEX51, ABHD1, CATSPERG, RNF32, CCT6B, NUP210L,
RNF126P1, OAZ3, IQUB, PHF7, ZC3H11D, RUVBL2, LINC01206, RNF148, BRWD1-AS2, MOV10L1, GKAP1, PPP1R2B, TMEM202, DMRTB1, ACTL7A, SPATA4, BPIFA3, KCTD19, TSBP1, SLCO6A1, LINC01016, DNAAF8, SMG7-AS1, SPATA8, TBL2,
KDM4D, YBX2, ZPBP2, ANKRD7, RNF113B, LRRC74A, ALKBH7, STPG3, FNDC11, PRKACG, ZC2HC1C, SYCE3, PRSS54, FBXO24, SPESP1, TCP11, HSF5, SPATA31F1, PRPS1L1, BTG4, SLC6A16, C16orf95, TEX38, COX7B2, TERB1,
STK31, CDIPTOSP, GTSF1, SPACA3, LDHC, CCER1, ZNRF4, ROPN1L, BRDT, ADAM29, C1orf167, SOX30, TUBA3C, LINC00301, RPL10L, SAYSD1, DDX4, ROPN1, CCDC83, RBAKDN, CETN1, REXO5, OR2H1, FKBP6, SAXO1,
GLB1L, ZPBP, CCDC116, ERICH6, SHCBP1L, TCP10L, LEF1-AS1, GGN, EQTN, IZUMO2, RSPH6A, TMEM270, FAM170A, CATSPER4, IL13, MCHR2-AS1, NT5C1B, ZFAND4, SEPTIN12, CFAP184, GK2, FAM228A, TCAM1P, DRC10, TSACC,
NUTM1, ZMYND10, FBXW5, CALR3, COX8C, LINC00837, ADAM18, PFN4, MISFA, CATSPERE, ADAD2, CFAP206, DPY19L2P2, CCDC89, KRT18P55, DSCR8, IHO1, C5orf47, DNAJC5G, FAM225A, PGK2, ACTRT3, SPATA31G1, RNF151, FAM186B
